Transcription factor: IRX6 (iroquois homeobox 6)
Species: Homo sapiens
Database: DoRothEA, low-confidence levels D and E
Confidence scale: A (highest, curated) to E (lowest, predicted from motifs or co-expression)

Confidence E, positive mode of regulation (117):
- VAT1 (vesicle amine transport 1)
- ADAMTS5 (ADAM metallopeptidase with thrombospondin type 1 motif 5)
- KRT79 (keratin 79)
- KLB (klotho beta)
- SNX21 (sorting nexin family member 21)
- PRCD (photoreceptor disc component)
- CIDEA (cell death inducing DFFA like effector a)
- DPP4 (dipeptidyl peptidase 4)
- SLC7A10 (solute carrier family 7 member 10)
- TSPAN7 (tetraspanin 7)
- IRX5 (iroquois homeobox 5)
- LGR6 (leucine rich repeat containing G protein-coupled receptor 6)
- PPARG (peroxisome proliferator activated receptor gamma)
- PALM (paralemmin)
- SNCG (synuclein gamma)
- CNTFR (ciliary neurotrophic factor receptor)
- ECH1 (enoyl-CoA hydratase 1)
- TFAP2B (transcription factor AP-2 beta)
- CFD (complement factor D)
- LVRN (laeverin)
- ADH1A (alcohol dehydrogenase 1A (class I), alpha polypeptide)
- ACADS (acyl-CoA dehydrogenase short chain)
- LEP (leptin)
- PPP1R1A (protein phosphatase 1 regulatory inhibitor subunit 1A)
- GPAM (glycerol-3-phosphate acyltransferase, mitochondrial)
- SLC19A3 (solute carrier family 19 member 3)
- ICA1 (islet cell autoantigen 1)
- COXFA4L2 (cytochrome c oxidase hypoxia associated subunit FA4L2)
- AADACL2 (arylacetamide deacetylase like 2)
- RIPOR3 (RIPOR family member 3)
- ENTPD3 (ectonucleoside triphosphate diphosphohydrolase 3)
- CXCL14 (C-X-C motif chemokine ligand 14)
- NPY5R (neuropeptide Y receptor Y5)
- CYB5A (cytochrome b5 type A)
- GYG2 (glycogenin 2)
- PLIN1 (perilipin 1)
- PALMD (palmdelphin)
- SLC5A8 (solute carrier family 5 member 8)
- GPX4 (glutathione peroxidase 4)
- CTXND1 (cortexin domain containing 1)
- CCN5 (cellular communication network factor 5)
- CEBPA (CCAAT enhancer binding protein alpha)
- DPT (dermatopontin)
- TMEM132C (transmembrane protein 132C)
- CCBE1 (collagen and calcium binding EGF domains 1)
- TNMD (tenomodulin)
- PRRT4 (proline rich transmembrane protein 4)
- SPX (spexin hormone)
- MESP1 (mesoderm posterior bHLH transcription factor 1)
- F10 (coagulation factor X)
- THRSP (thyroid hormone responsive)
- SCARF1 (scavenger receptor class F member 1)
- GPD1 (glycerol-3-phosphate dehydrogenase 1)
- CD36 (CD36 molecule (CD36 blood group))
- YBX2 (Y-box binding protein 2)
- FAM180B (family with sequence similarity 180 member B)
- RAMP2 (receptor activity modifying protein 2)
- MYL2 (myosin light chain 2)
- RGR (retinal G protein coupled receptor)
- CLDND2 (claudin domain containing 2)
- SLC17A7 (solute carrier family 17 member 7)
- OSR2 (odd-skipped related transciption factor 2)
- EGFL7 (EGF like domain multiple 7)
- TACC2 (transforming acidic coiled-coil containing protein 2)
- MUCL3 (mucin like 3)
- DIPK2B (divergent protein kinase domain 2B)
- ADH1B (alcohol dehydrogenase 1B (class I), beta polypeptide)
- RRAGD (Ras related GTP binding D)
- SLC66A1LP (solute carrier family 66 member 1 like, pseudogene)
- ADRB2 (adrenoceptor beta 2)
- BEGAIN (brain enriched guanylate kinase associated)
- SLC29A1 (solute carrier family 29 member 1 (Augustine blood group))
- MAP1LC3C (microtubule associated protein 1 light chain 3 gamma)
- AFAP1L1 (actin filament associated protein 1 like 1)
- PFKFB1 (6-phosphofructo-2-kinase/fructose-2,6-biphosphatase 1)
- CLSTN2 (calsyntenin 2)
- APOD (apolipoprotein D)
- EMCN (endomucin)
- LARP6 (La ribonucleoprotein 6, translational regulator)
- USHBP1 (USH1 protein network component harmonin binding protein 1)
- LGALS12 (galectin 12)
- C14orf180 (chromosome 14 open reading frame 180)
- PNLIPRP3 (pancreatic lipase related protein 3)
- LPL (lipoprotein lipase)
- KCNIP2 (potassium voltage-gated channel interacting protein 2)
- ZNF385B (zinc finger protein 385B)
- CIDEC (cell death inducing DFFA like effector c)
- TRARG1 (trafficking regulator of GLUT4 (SLC2A4) 1 (gene/pseudogene))
- ADIPOQ (adiponectin, C1Q and collagen domain containing)
- PPP2R5A (protein phosphatase 2 regulatory subunit B'alpha)
- MYO16 (myosin XVI)
- SCTR (secretin receptor)
- NRGN (neurogranin)
- ANGPTL5 (angiopoietin like 5)
- XG (Xg glycoprotein (Xg blood group))
- ATP1A2 (ATPase Na+/K+ transporting subunit alpha 2)
- FBLN2 (fibulin 2)
- MLPH (melanophilin)
- ASAH1 (N-acylsphingosine amidohydrolase 1)
- LIPE (lipase E, hormone sensitive type)
- SRL (sarcalumenin)
- PLIN4 (perilipin 4)
- EMX2 (empty spiracles homeobox 2)
- CTSK (cathepsin K)
- MLXIPL (MLX interacting protein like)
- VIP (vasoactive intestinal peptide)
- VIT (vitrin)
- TM7SF2 (transmembrane 7 superfamily member 2)
- AQP7 (aquaporin 7)
- ABCB5 (ATP binding cassette subfamily B member 5)
- CLEC3B (C-type lectin domain family 3 member B)
- FGFBP2 (fibroblast growth factor binding protein 2)
- DMRT2 (doublesex and mab-3 related transcription factor 2)
- NIPSNAP3B (nipsnap homolog 3B)
- RGS22 (regulator of G protein signaling 22)
- ARHGEF15 (Rho guanine nucleotide exchange factor 15)
- FABP4 (fatty acid binding protein 4)
